Organism: Candidozyma auris
Source: Gene Ontology annotations
Aspect: molecular function
Evidence codes: IEA electronic annotation

Genes annotated directly (1):
- B9J08_001847: enables, IEA

Further genes annotated to more specific terms (35):
- B9J08_003115
- B9J08_004714
- B9J08_001094
- B9J08_001739
- CJI97_005323
- B9J08_004178
- B9J08_003816
- B9J08_004906
- B9J08_000372
- B9J08_002672
- B9J08_005250
- B9J08_000269
- B9J08_000733
- CJI97_002725
- CJI97_000443
- B9J08_001636
- B9J08_000692
- B9J08_001647
- CJI97_003889
- B9J08_003212
- IRA2 (Ras GTPase activating protein IRA2)
- CJI97_003287
- GPA2 (guanine nucleotide-binding protein subunit alpha)
- B9J08_004818
- B9J08_001562
- B9J08_003995
- B9J08_002623
- B9J08_003589
- B9J08_002048
- B9J08_002088
- CJI97_005019
- CJI97_004097
- B9J08_004370
- CJI97_004737
- B9J08_003856

GO term: enzyme activator activity
A molecular function regulator that increases a catalytic activity.
Identifier: GO:0008047
Parent terms: is a enzyme regulator activity; is a molecular function activator activity
Child terms with annotated genes: GTPase activator activity (12); acetyltransferase activator activity (1); cyclase activator activity (1); kinase activator activity (10); phosphatase activator activity (5); DNA polymerase processivity factor activity (3); ubiquitin-protein transferase activator activity (3)
